Relations of Homo sapiens WDR82P1 in curated interaction databases, through Pathway Commons

WDR82P1 interacts with ASH2L (BioGRID) [PMID 16253997]; CXXC1 (BioGRID) [PMID 16253997]; RBBP5 (BioGRID) [PMID 16253997]; SETD1A (BioGRID) [PMID 16253997].